microRNA set: Colitis
Species: Mus musculus
Database: miEAA, miRWalk Diseases mature

microRNAs (2):
mmu-miR-128-3p, mmu-miR-27b-3p
